Relations of Homo sapiens ARPP21 in curated interaction databases, through Pathway Commons

ARPP21 interacts with SPRED1 (IntAct) [PMID 32814053]; TERF1 (IntAct/BioGRID) [PMID 21044950]; TERF2IP (IntAct/BioGRID) [PMID 21044950].